Organism: Drosophila melanogaster
Source: Gene Ontology annotations
Aspect: biological process
Evidence codes: IMP mutant phenotype

Genes annotated directly (2):
- ed (echinoid): involved in, IMP PMID:20730906
- aop (anterior open): involved in, IMP PMID:23444354

GO term: negative regulation of fusion cell fate specification
Any process that restricts, stops or prevents a cell from adopting a fusion cell fate. Once the terminal and fusion fates have been correctly induced, inhibitory feedback loops prevent the remaining branch cells from assuming similar fates.
Identifier: GO:0035157
Synonyms: down regulation of fusion cell fate specification; down-regulation of fusion cell fate specification; downregulation of fusion cell fate specification
Parent terms: is a negative regulation of cell fate specification; is a negative regulation of multicellular organismal process
Regulates: negatively regulates fusion cell fate specification
